Chloracne
Homo sapiens, Harmonizome dataset CTD Gene-Disease Associations

Link: http://ctdbase.org/detail.go?type=disease&acc=MESH:D054506
Set type: disease
Association: gene-disease associations by manual literature curation
Measurement: association by literature curation

Genes (33):
BTG2 HBA1 GSTM1 GSTM3 EGFR INTS13 HBA2 AHNAK FRMD3 RAB11A NT5C3A CDK6 ZNF683 CYCS RSU1 TOB1 PTGER4 CX3CR1 SERPINB9 CD28 ANKRD55 ITGB2 GADD45A OSM RPA1
KRT17 CREM TGM1 EPPK1 HBD HBB CDKN1B HBG1
